Gene list: MP_ABNORMAL_TIMING_OF_POSTNATAL_EYELID_OPENING
Species: Mus musculus
Database: MSigDB 2026.2.Mm, Mammalian Phenotype Ontology
Description: anomaly in the average time for the first postnatal eye opening, or failure of eyes to ever open
Exact source: MP:0004874

Members (61):
- Aadat (aminoadipate aminotransferase)
- Ache (acetylcholinesterase)
- Adk (adenosine kinase)
- Adnp (activity-dependent neuroprotective protein)
- Atf4 (activating transcription factor 4)
- Atp1b2 (ATPase, Na+/K+ transporting, beta 2 polypeptide)
- Barx2 (BarH-like homeobox 2)
- Bmp4 (bone morphogenetic protein 4)
- Bmp7 (bone morphogenetic protein 7)
- Cask (calcium/calmodulin dependent serine protein kinase)
- Cbs (cystathionine beta-synthase)
- Cdo1 (cysteine dioxygenase 1, cytosolic)
- Chrna3 (cholinergic receptor, nicotinic, alpha polypeptide 3)
- Cpap (centrosome assembly and centriole elongation protein)
- Ctnnb1 (catenin beta 1)
- Cyp7a1 (cytochrome P450, family 7, subfamily a, polypeptide 1)
- Ddc (dopa decarboxylase)
- Dscam (DS cell adhesion molecule)
- Eda (ectodysplasin-A)
- Egr2 (early growth response 2)
- Eif3f (eukaryotic translation initiation factor 3, subunit F)
- Elovl3 (ELOVL fatty acid elongase 3)
- Eml1 (echinoderm microtubule associated protein like 1)
- Errfi1 (ERBB receptor feedback inhibitor 1)
- Foxe3 (forkhead box E3)
- Foxp2 (forkhead box P2)
- Foxp3 (forkhead box P3)
- Frem1 (Fras1 related extracellular matrix protein 1)
- Gab1 (growth factor receptor bound protein 2-associated protein 1)
- Gli3 (GLI-Kruppel family member GLI3)
- Gpr37l1 (G protein-coupled receptor 37-like 1)
- Gsx1 (GS homeobox 1)
- Hmbs (hydroxymethylbilane synthase)
- Hoxa5 (homeobox A5)
- Hspg2 (perlecan (heparan sulfate proteoglycan 2))
- Inhbb (inhibin beta-B)
- Kat14 (lysine acetyltransferase 14)
- Kmt2c (lysine (K)-specific methyltransferase 2C)
- Limk2 (LIM domain kinase 2)
- Map1b (microtubule-associated protein 1B)
- Map3k1 (mitogen-activated protein kinase kinase kinase 1)
- Mitf (melanogenesis associated transcription factor)
- Nfix (nuclear factor I/X)
- Ngf (nerve growth factor)
- Ostm1 (osteopetrosis associated transmembrane protein 1)
- Pitx3 (paired-like homeodomain transcription factor 3)
- Plag1 (pleiomorphic adenoma gene 1)
- Plp1 (proteolipid protein (myelin) 1)
- Pygo2 (pygopus 2)
- Rgs7 (regulator of G protein signaling 7)
- Rnd3 (Rho family GTPase 3)
- Satb1 (special AT-rich sequence binding protein 1)
- Scd1 (stearoyl-Coenzyme A desaturase 1)
- Sirt1 (sirtuin 1)
- Slc20a2 (solute carrier family 20, member 2)
- Snap25 (synaptosomal-associated protein 25)
- Spns2 (SPNS lysolipid transporter 2, sphingosine-1-phosphate)
- Src (src proto-oncogene, non-receptor tyrosine kinase)
- Tor1a (torsin family 1, member A (torsin A))
- Twsg1 (twisted gastrulation BMP signaling modulator 1)
- Vsx2 (visual system homeobox 2)
